Organism: Schizosaccharomyces pombe
Source: PomBase single-locus phenotype annotations

Genes whose perturbation gives this phenotype (1):
- fnx1 (vacuolar amino acid transmembrane transporter Fnx1): fnx1delta (deletion, cell growth assay) PMID:9710608

Phenotype: normal growth on Gentian violet
A phenotype in which vegetative cell population growth is normal (i.e. indistinguishable from wild type) in a medium containing Gentian violet (also known as crystal violet).
Identifier: FYPO:0001100
Synonyms: normal cell population growth in presence of Gentian violet; normal cell population growth on crystal violet; normal cell population growth on Gentian violet; normal cell population growth on {4-[Bis-(4-dimethylamino-phenyl)-methylene]-cyclohexa-2,5-dienylidene}-dimethyl-ammonium chloride; normal vegetative cell population growth on Gentian violet
Parent terms: is a normal vegetative cell population growth
